# Integrin

Organism: Homo sapiens
Source: INOH, ConsensusPathDB

Genes (124):
- MCF2 (MCF.2 cell line derived transforming sequence)
- CRK (CRK proto-oncogene, adaptor protein)
- ITGAV (integrin subunit alpha V)
- COL5A2 (collagen type V alpha 2 chain)
- DCN (decorin)
- FN1 (fibronectin 1)
- SMC3 (structural maintenance of chromosomes 3)
- COL1A2 (collagen type I alpha 2 chain)
- SOS2 (SOS Ras/Rho guanine nucleotide exchange factor 2)
- KRAS (KRas proto-oncogene, GTPase)
- COL19A1 (collagen type XIX alpha 1 chain)
- VCAN (versican)
- TNXB (tenascin XB)
- RAP1A (RAP1A, member of RAS oncogene family)
- COL4A3 (collagen type IV alpha 3 chain)
- ITGAL (integrin subunit alpha L)
- LCK (LCK proto-oncogene, Src family tyrosine kinase)
- RAPGEF1 (Rap guanine nucleotide exchange factor 1)
- DOCK8 (dedicator of cytokinesis 8)
- PTK2 (protein tyrosine kinase 2)
- COL12A1 (collagen type XII alpha 1 chain)
- COL4A2 (collagen type IV alpha 2 chain)
- CAV1 (caveolin 1)
- TLN2 (talin 2)
- ITGA4 (integrin subunit alpha 4)
- ITGB5 (integrin subunit beta 5)
- ITGAM (integrin subunit alpha M)
- SDC3 (syndecan 3)
- GRB2 (growth factor receptor bound protein 2)
- HSPG2 (heparan sulfate proteoglycan 2)
- DOCK6 (dedicator of cytokinesis 6)
- ITGA9 (integrin subunit alpha 9)
- SHC1 (SHC adaptor protein 1)
- ITGAD (integrin subunit alpha D)
- COL7A1 (collagen type VII alpha 1 chain)
- ITGB3 (integrin subunit beta 3)
- TNC (tenascin C)
- VAV1 (vav guanine nucleotide exchange factor 1)
- ACAN (aggrecan)
- COL6A1 (collagen type VI alpha 1 chain)
- COL11A2 (collagen type XI alpha 2 chain)
- KERA (keratocan)
- ITGA3 (integrin subunit alpha 3)
- RAF1 (Raf-1 proto-oncogene, serine/threonine kinase)
- COL8A1 (collagen type VIII alpha 1 chain)
- COL2A1 (collagen type II alpha 1 chain)
- BRAF (B-Raf proto-oncogene, serine/threonine kinase)
- COL4A1 (collagen type IV alpha 1 chain)
- FYN (FYN proto-oncogene, Src family tyrosine kinase)
- COL11A1 (collagen type XI alpha 1 chain)
- DOCK1 (dedicator of cytokinesis 1)
- DOCK4 (dedicator of cytokinesis 4)
- AGRN (agrin)
- ITGA6 (integrin subunit alpha 6)
- SDC1 (syndecan 1)
- ITGA2B (integrin subunit alpha 2b)
- ITGB7 (integrin subunit beta 7)
- CDC42 (cell division cycle 42)
- ITGB4 (integrin subunit beta 4)
- LUM (lumican)
- MAPK3 (mitogen-activated protein kinase 3)
- ITGB6 (integrin subunit beta 6)
- SOS1 (SOS Ras/Rac guanine nucleotide exchange factor 1)
- MAP2K2 (mitogen-activated protein kinase kinase 2)
- DOCK2 (dedicator of cytokinesis 2)
- ITGA1 (integrin subunit alpha 1)
- HRAS (HRas proto-oncogene, GTPase)
- MAP2K1 (mitogen-activated protein kinase kinase 1)
- CD44 (CD44 molecule (IN blood group))
- SDC4 (syndecan 4)
- ARHGEF6 (Rac/Cdc42 guanine nucleotide exchange factor 6)
- ITGA11 (integrin subunit alpha 11)
- RAP1B (RAP1B, member of RAS oncogene family)
- ITGAE (integrin subunit alpha E)
- DOCK9 (dedicator of cytokinesis 9)
- ITGAX (integrin subunit alpha X)
- ITGA10 (integrin subunit alpha 10)
- PXN (paxillin)
- COL16A1 (collagen type XVI alpha 1 chain)
- NRAS (NRAS proto-oncogene, GTPase)
- ITGA8 (integrin subunit alpha 8)
- COL9A3 (collagen type IX alpha 3 chain)
- ITGB2 (integrin subunit beta 2)
- GPC1 (glypican 1)
- DOCK7 (dedicator of cytokinesis 7)
- COL10A1 (collagen type X alpha 1 chain)
- ITGA7 (integrin subunit alpha 7)
- ITGB8 (integrin subunit beta 8)
- LAMC2 (laminin subunit gamma 2)
- TLN1 (talin 1)
- COL9A2 (collagen type IX alpha 2 chain)
- ITGA5 (integrin subunit alpha 5)
- COL3A1 (collagen type III alpha 1 chain)
- RHOA (ras homolog family member A)
- NCAN (neurocan)
- COL4A5 (collagen type IV alpha 5 chain)
- SHC2 (SHC adaptor protein 2)
- GPC4 (glypican 4)
- LAMB3 (laminin subunit beta 3)
- SDC2 (syndecan 2)
- DOCK5 (dedicator of cytokinesis 5)
- BGN (biglycan)
- COL15A1 (collagen type XV alpha 1 chain)
- ACTB (actin beta)
- COL4A6 (collagen type IV alpha 6 chain)
- BCAN (brevican)
- COL18A1 (collagen type XVIII alpha 1 chain)
- COL8A2 (collagen type VIII alpha 2 chain)
- COL5A1 (collagen type V alpha 1 chain)
- COL6A2 (collagen type VI alpha 2 chain)
- COL9A1 (collagen type IX alpha 1 chain)
- ITGB1 (integrin subunit beta 1)
- ITGA2 (integrin subunit alpha 2)
- SRC (SRC proto-oncogene, non-receptor tyrosine kinase)
- COL4A4 (collagen type IV alpha 4 chain)
- BCAR1 (BCAR1 scaffold protein, Cas family member)
- DOCK3 (dedicator of cytokinesis 3)
- MAPK1 (mitogen-activated protein kinase 1)
- VCL (vinculin)
- COL1A1 (collagen type I alpha 1 chain)
- SHC3 (SHC adaptor protein 3)
- RAC1 (Rac family small GTPase 1)
- ELN (elastin)
- DOCK10 (dedicator of cytokinesis 10)
